# nuclear transport

Organism: Xenopus tropicalis
Source: Gene Ontology annotations
Aspect: biological process
Evidence codes: IEA electronic annotation

The directed movement of substances into, out of, or within the nucleus.

Genes annotated directly (2):
- xpo4 (exportin 4): acts upstream of or within, IEA
- xpo7 (exportin 7): acts upstream of or within, IEA

Further genes annotated to more specific terms (105):
nup35, poldip3, ranbp1, nup214, rpain, ipo5, hikeshi, nutf2, ddx39a, thoc7, tnpo3, iws1, ltv1, pttg1ip2, tnpo1, kpna7, nup133, nup54, kpna3, thoc6, ipo8, nup153, fmr1, xpo5, nol6,
alyref, thoc1, rae1, sem1, ddx19b, kpna6, fam53c, nup98, xpo5.2, LOC100486598, eny2, sdad1, pttg1ip, strada, rangap1, stradb, thoc2, snupn, eif6, nup62, nup50, nup58, nup93, pcid2, thoc5,
thoc3, LOC100490733, desi1, kpnb1, ipo13, heatr3, phax, nup188, ranbp2, kpna4, kpna2, npm1, xpot, nup88, exd3, ipo7, fam53a, ranbp3l, lzts2, xpo1, aaas, lsg1, zc3h11a, mcm3ap, nup107,
gle1, ncbp2, LOC100497901, ddx39b, ncbp1, ran, nmd3, rita1, tnpo2, xpo6, nop9, tpr, sprn, nxf1, nup85, drc5, ddx25, ranbp3, nup155, fyttd1, nup160, nxt2, gin1, ipo11, kpna1,
sec13, cchcr1, sarnp, ipo4, ipo9

Identifier: GO:0051169
Synonyms: nucleus transport
Parent terms: is a intracellular transport
Child terms with annotated genes: nucleocytoplasmic transport (107)
